# methemoglobinemia

Organism: Mus musculus
Source: Rat Genome Database disease ontology annotations
Evidence codes: IMP mutant phenotype; ISO sequence orthology

The presence of methemoglobin in the blood, resulting in cyanosis. A small amount of methemoglobin is present in the blood normally, but injury or toxic agents convert a larger proportion of hemoglobin into methemoglobin, which does not function reversibly as an oxygen carrier. Methemoglobinemia may be due to a defect in the enzyme NADH methemoglobin reductase (an autosomal recessive trait) or to an abnormality in hemoglobin M (an autosomal dominant trait). (Dorland, 27th ed)

Genes annotated directly (6):
- Cyb5a (cytochrome b5 type A (microsomal)): ISO PMID:2107882
- Cyb5r3 (cytochrome b5 reductase 3): ISO PMID:11295830; ISO from CTD PMID:16469290; ISO from ClinVar PMID:25741868
- Cyp1a2 (cytochrome P450, family 1, subfamily a, polypeptide 2): ISO from CTD PMID:12030840
- Gstm1 (glutathione S-transferase, mu 1): susceptibility, IMP PMID:20562208
- Hba-a1 (hemoglobin alpha, adult chain 1): ISO from CTD PMID:3026948
- Hbb-b1 (hemoglobin, beta adult major chain): ISO from CTD PMID:15929117; ISO from ClinVar PMID:25741868

Identifier: DOID:10783
Synonyms: methemoglobinemias
Parent terms: is a hemoglobinopathy
Child terms with annotated genes: methemoglobinemia and ambiguous genitalia (1); Methemoglobinemia, Beta-Globin Type (1); Methemoglobinemia, Alpha-Globin Type (1); NADH Cytochrome B5 Reductase Deficiency (1); Congenital Methemoglobinemia (2)
